GO term: Rad17 RFC-like complex
Species: Aspergillus nidulans FGSC A4
Database: Gene Ontology annotations
Description: A pentameric protein complex related to replication factor C, which loads a trimeric complex of checkpoint proteins (known as the checkpoint clamp or 9-1-1 complex) onto DNA at damage sites; functions in DNA damage cell cycle checkpoints. In Schizosaccharomyces pombe the subunits are known as Rad17, Rfc2, Rfc3, Rfc4, and Rfc5, while in Saccharomyces cerevisiae the subunits are known as Rad24p, Rfc2p, Rfc3p, Rfc4p, and Rfc5p.
Identifier: GO:0031389
Synonyms: Rad17-RFC; Rad17-RLC; Rad24p RFC-like complex; RFC (Rad17)
Parent terms: is a protein-containing complex; part of chromosome
Aspect: cellular component
Evidence codes: IBA biological aspect of ancestor; IEA electronic annotation

Genes annotated directly (5):
- ANIA_02969 (replication factor C subunit 2): part of, IEA
- ANIA_06300 (replication factor C subunit 5): part of, IBA; IEA
- ANIA_06517 (replication factor C subunit 4): part of, IBA
- ANIA_08064 (replication factor C subunit 3): part of, IBA; IEA
- ANIA_08876 (putative cell cycle checkpoint protein Rad17): part of, IBA
